# digestive system development

Organism: Gallus gallus
Source: Gene Ontology annotations
Aspect: biological process
Evidence codes: IEA electronic annotation

The process whose specific outcome is the progression of the digestive system over time, from its formation to the mature structure. The digestive system is the entire structure in which digestion takes place. Digestion is all of the physical, chemical, and biochemical processes carried out by multicellular organisms to break down ingested nutrients into components that may be easily absorbed and directed into metabolism.

Genes annotated directly (1):
- HIP1R (huntingtin interacting protein 1 related): involved in, IEA

Further genes annotated to more specific terms (46):
- TGFB2 (transforming growth factor beta 2)
- SFRP5 (secreted frizzled related protein 5)
- EPHB3 (EPH receptor B3)
- STRA6 (stimulated by retinoic acid 6)
- PTF1A (pancreas specific transcription factor, 1a)
- CCDC39 (coiled-coil domain containing 39)
- A0A8V0XN14
- CBFA2T2 (CBFA2/RUNX1 partner transcriptional co-repressor 2)
- A0A8V0X2U4
- PCSK5 (proprotein convertase subtilisin/kexin type 5)
- NPHP3 (nephrocystin 3)
- NIPBL (NIPBL cohesin loading factor)
- ARX (aristaless related homeobox)
- PKD1 (polycystin 1, transient receptor potential channel interacting)
- KIT (KIT proto-oncogene, receptor tyrosine kinase)
- SMO (smoothened, frizzled class receptor)
- ID2 (inhibitor of DNA binding 2, HLH protein)
- CDX2 (caudal type homeobox 2)
- CHRD (chordin)
- RBPMS2 (RNA binding protein, mRNA processing factor 2)
- SRC (SRC proto-oncogene, non-receptor tyrosine kinase)
- KCNQ1 (potassium voltage-gated channel subfamily Q member 1)
- SOX11 (SRY-box 11)
- TCF21 (transcription factor 21)
- EDNRB (endothelin receptor type B)
- TGFB3 (transforming growth factor beta 3)
- NPR2 (natriuretic peptide receptor 2)
- DNAAF1 (dynein axonemal assembly factor 1)
- SOX9 (SRY-box 9)
- CDX4A (caudal type homeobox 4A)
- COBL (cordon-bleu WH2 repeat protein)
- CCDC40 (coiled-coil domain containing 40)
- NIPBLZ (NIPBL cohesin loading factor Z)
- YAP1 (Yes associated protein 1)
- WLS (wntless Wnt ligand secretion mediator)
- IL6ST (interleukin 6 signal transducer)
- CCDC103 (coiled-coil domain containing 103)
- SALL1 (spalt like transcription factor 1)
- AGR2 (anterior gradient 2, protein disulphide isomerase family member)
- CLMP (CXADR like membrane protein)
- PKDCCA (protein kinase domain containing, cytoplasmic A)
- FOXE1 (forkhead box E1 (thyroid transcription factor 2))
- CDX1 (caudal type homeobox 1)
- ZIC3 (Zic family member 3)
- DACT1 (dishevelled binding antagonist of beta catenin 1)
- WNT11 (Wnt family member 11)

Identifier: GO:0055123
Parent terms: is a system development; is a animal gross anatomical part developmental process
Child terms with annotated genes: exocrine pancreas development (2); digestive tract development (44)
